WikiPathways 2013
Homo sapiens, Enrichr library Enrichr Libraries Most Popular Genes

Set type: genes that appear most often in gene set libraries or data types
Resource: http://amp.pharm.mssm.edu/Enrichr

Genes (122):
AKT1, ATF2, BAD, BCL2, BRAF, CAMK2A, CASP3, CASP7, CASP8, CASP9, CBL, CCND1, CCND2, CCNH, CDC42, CDK2, CDK7, CDKN1A, CDKN1B, CEBPB, CHUK, CREB1, CREBBP, CRK, CRKL,
CTNNB1, EGFR, EIF4EBP1, EP300, FADD, FOS, FOXO1, FYN, GAB1, GPX1, GPX2, GPX3, GPX4, GSK3B, HDAC1, HRAS, IFNB1, IFNG, IGF1, IGF1R, IKBKB, IKBKG, IRS1, IRS2, JAK1,
JAK2, JUN, KRAS, LCK, LPL, MAP2K1, MAP2K2, MAP2K3, MAP2K4, MAP2K6, MAP3K1, MAP3K7, MAPK1, MAPK10, MAPK14, MAPK3, MAPK8, MAPK9, MDM2, MTOR, MYC, NFKB1, NFKBIA, PAK1, PIK3CA,
PIK3CB, PIK3CD, PIK3CG, PIK3R1, PIK3R2, PLAT, PLAU, PLCG1, PRKACA, PRKCA, PRKCB, PRKCD, PRKCE, PRKCG, PRKCH, PRKCQ, PRKCZ, PRKD1, PTK2, PTPN11, PTPN6, PXN, RAC1, RAF1, RAPGEF1,
RASA1, RB1, RELA, RHOA, RIPK1, RPS6KB1, SERPINE1, SHC1, SHC2, SMAD3, SOS1, SRC, STAT1, STAT3, STAT5A, STAT5B, TGFB1, TNF, TP53, TXNRD1, TXNRD2, VAV1
